# GO0042327 positive regulation of phosphorylation

Organism: Mus musculus
Source: miEAA, miRWalk GO mature

microRNAs (20):
- mmu-miR-34b-5p
- mmu-miR-149-5p
- mmu-miR-758-3p
- mmu-miR-17-5p
- mmu-miR-340-5p
- mmu-miR-24-3p
- mmu-miR-19b-3p
- mmu-miR-7b-5p
- mmu-miR-15a-5p
- mmu-miR-30e-5p
- mmu-miR-125b-5p
- mmu-miR-26a-5p
- mmu-miR-124-3p
- mmu-miR-30a-5p
- mmu-miR-301b-3p
- mmu-miR-297a-5p
- mmu-miR-503-5p
- mmu-miR-155-5p
- mmu-let-7b-5p
- mmu-miR-145a-5p
